regulation of calcium ion transmembrane transporter activity
Mus musculus, miEAA, miRPathDB GO Biological process mature

microRNAs (3):
mmu-miR-151-5p, mmu-miR-16-5p, mmu-miR-1912-3p
